Neuroblasts
Mus musculus, PanglaoDB

Organ: Brain
Germ layer: Ectoderm

Canonical markers (49):
- Ascl1 (achaete-scute family bHLH transcription factor 1)
- Cckar (cholecystokinin A receptor)
- Cckbr (cholecystokinin B receptor)
- Cnr1 (cannabinoid receptor 1)
- Cux2 (cut-like homeobox 2)
- Dab1 (disabled 1)
- Dcx (doublecortin)
- Dll3 (delta like canonical Notch ligand 3)
- Dlx2 (distal-less homeobox 2)
- Draxin (dorsal inhibitory axon guidance protein)
- Efna2 (ephrin A2)
- Egfr (epidermal growth factor receptor)
- Eomes (eomesodermin)
- Epha4 (Eph receptor A4)
- Erbb4 (erb-b2 receptor tyrosine kinase 4)
- Ezh2 (enhancer of zeste 2 polycomb repressive complex 2 subunit)
- Grm5 (glutamate receptor, metabotropic 5)
- Igfbpl1 (insulin-like growth factor binding protein-like 1)
- Isl1 (ISL1 transcription factor, LIM/homeodomain)
- Itga6 (integrin alpha 6)
- Lrp8 (low density lipoprotein receptor-related protein 8, apolipoprotein e receptor)
- Mapk7 (mitogen-activated protein kinase 7)
- Mark2 (MAP/microtubule affinity regulating kinase 2)
- Ncam1 (neural cell adhesion molecule 1)
- Ncan (neurocan)
- Nes (nestin)
- Neurod1 (neurogenic differentiation 1)
- Neurog1 (neurogenin 1)
- Neurog2 (neurogenin 2)
- Nkx6-1 (NK6 homeobox 1)
- Ntng1 (netrin G1)
- Pbx1 (pre B cell leukemia homeobox 1)
- Phf1 (PHD finger protein 1)
- Pou6f2 (POU domain, class 6, transcription factor 2)
- Prok2 (prokineticin 2)
- Prokr2 (prokineticin receptor 2)
- Pros1 (protein S (alpha))
- Sall3 (spalt like transcription factor 3)
- Scgn (secretagogin, EF-hand calcium binding protein)
- Sirt1 (sirtuin 1)
- Sp8 (trans-acting transcription factor 8)
- Sp9 (trans-acting transcription factor 9)
- Tacc3 (transforming, acidic coiled-coil containing protein 3)
- Trim32 (tripartite motif-containing 32)
- Tshz1 (teashirt zinc finger family member 1)
- Tubb3 (tubulin, beta 3 class III)
- Vldlr (very low density lipoprotein receptor)
- Wt1 (WT1 transcription factor)
- Zbed4 (zinc finger, BED type containing 4)
